Lymphatic Malformation 14
Rattus norvegicus, Rat Genome Database disease ontology annotations

An autosomal dominant disorder characterized by primary lymphedema. Caused by heterozygous mutation in the ERG gene on chromosome 21q22.

Identifier: DOID:9005590
Synonyms: LMPHM14
Parent terms: is a hereditary lymphedema
Evidence codes: ISO sequence orthology

Genes annotated directly (1):
- Erg (ETS transcription factor ERG): ISO from ClinVar; ISO from OMIM
